acetylpyruvate hydrolase activity
Candida albicans SC5314, Gene Ontology annotations

Catalysis of the reaction: acetylpyruvate + H2O = acetate + H+ + pyruvate.

Identifier: GO:0018773
Parent terms: is a hydrolase activity, acting on carbon-carbon bonds, in ketonic substances
Aspect: molecular function
Evidence codes: IBA biological aspect of ancestor

Genes annotated directly (1):
- CAALFM_C114320CA (uncharacterized protein): enables, IBA
